Organism: Homo sapiens
Source: DisGeNET, all sources
Class: Disease or Syndrome

Score 0.1 to 0.3 (4):
VCAM1 AGER CRHR1 UCN

Score below 0.1, mostly text-mined (123):
TSHR IL1B CD34 IGF1 IL6 ICAM1 TNF IFNG IGF1R IL1A CD44 EDN1 F2 FGF1 HLA-DPB1 HLA-DQA1 HLA-DRB1 CXCL8 IL10 IL13 IL17A MT-CO2 NOS3 PTGS2 VEGFA
HAVCR2 RBM45 MIR146A MIR21 MTCO2P12 ACTA2 ADAM10 JAG1 AKT1 APOA1 BCL2 OPN1SW BMP4 CD14 CD40 CD40LG CSE1L CSF1 CTNND1 FABP4 PTK2B FLT1 NR5A1 GATA3 NR3C1
CXCL1 HGF HLA-A HLA-B HLA-DOA HMGB1 HOXB2 HOXB3 HES1 IL1RN IL16 CXCL10 KNG1 LGALS9 LOX SMAD2 MKI67 MMP3 MYD88 NOTCH1 OMG SERPINE1 PIK3CA PIK3CB PIK3CD
PIK3CG PPARG PRKCA PRKCB MAPK8 PSMD1 PTPRC PTX3 CCL5 SELE ST8SIA1 SPAM1 SRP9 SRP54 STAT1 STAT3 SYK TG TGFB1 TGFB2 THY1 TLR4 UCP1 GATD3 ST3GAL5
SMC3 SLIT2 BCAR1 ZNF263 HPSE UBE2C SS18L1 RNU1-1 FOXP1 PDCD4 IL21R SLC38A2 SEMA5B CASS4 IL17RC PRRT2 SAT2 NLRP3 IL23R LINC01193 MICA TMX2-CTNND1 GATD3B

Disease: Thromboangiitis Obliterans
UMLS: C0040021
